Organism: Homo sapiens
Source: Probes & Drugs

Targets (13):
- AMPC: biochemical pActivity 4.55
- DNAB: biochemical pActivity 5.29
- ALDH1A1 (aldehyde dehydrogenase 1 family member A1): biochemical pActivity 4.75
- HSF1 (heat shock transcription factor 1): cellular pActivity 4.89
- DDIT3 (DNA damage inducible transcript 3): biochemical pActivity 5.48
- RORC (RAR related orphan receptor C): biochemical pActivity 4.95
- NPSR1 (neuropeptide S receptor 1): biochemical pActivity 5.0
- TGR: biochemical pActivity 6.35
- PAX8 (paired box 8): cellular pActivity 5.18
- RAD51 (RAD51 recombinase): biochemical pActivity 5.37
- LMNA (lamin A/C): biochemical pActivity 4.75
- MAPT (microtubule associated protein tau): biochemical pActivity 4.95
- TLR9 (toll like receptor 9): cellular pActivity 5.44

Compound: ML214
